GO term: bundle of His cell-Purkinje myocyte adhesion involved in cell communication
Species: Rattus norvegicus
Database: Gene Ontology annotations
Description: The attachment of a bundle of His cell to a Purkinje myocyte via adhesion molecules that results in the cells being juxtaposed so that they can communicate.
Identifier: GO:0086073
Parent terms: is a heterotypic cell-cell adhesion; is a cardiac muscle cell-cardiac muscle cell adhesion; part of bundle of His cell to Purkinje myocyte communication
Aspect: biological process
Evidence codes: IEA electronic annotation; ISO sequence orthology

Genes annotated directly (2):
- Dsc2 (desmocollin 2): involved in, IEA; ISO
- Dsp (desmoplakin): involved in, IEA; ISO

Genes annotated directly: involved in, ISO (4):
- Pkp2 (plakophilin 2)
- Ctnna3 (catenin alpha 3)
- Dsg2 (desmoglein 2)
- Jup (junction plakoglobin)
